mRNA 3'-UTR AU-rich region binding
Candidozyma auris, Gene Ontology annotations

Binding to a region containing frequent adenine and uridine bases within the 3' untranslated region of a mRNA molecule or in pre-mRNA intron. The ARE-binding element consensus is UUAUUUAUU. ARE-binding proteins control the stability and/or translation of mRNAs.

Identifier: GO:0035925
Synonyms: adenylate/uridylate-rich element binding; mRNA 3'-UTR adenylate/uridylate-rich element binding
Parent terms: is a mRNA 3'-UTR binding
Aspect: molecular function
Evidence codes: IEA electronic annotation

Genes annotated directly (1):
- B9J08_001439: enables, IEA
